Organism: Gallus gallus
Source: Gene Ontology annotations
Aspect: biological process
Evidence codes: IBA biological aspect of ancestor; IEA electronic annotation

Genes annotated directly (2):
- C1QTNF4 (C1q and TNF related 4): involved in, IBA; IEA
- GFI1 (growth factor independent 1 transcriptional repressor): involved in, IEA

GO term: positive regulation of interleukin-6-mediated signaling pathway
Any process that increases the rate, frequency or extent of an interleukin-6-mediated signaling pathway.
Identifier: GO:0070105
Synonyms: positive regulation of IL-6-mediated signaling pathway; positive regulation of interleukin-6-mediated signalling pathway
Parent terms: is a positive regulation of cytokine-mediated signaling pathway; is a regulation of interleukin-6-mediated signaling pathway
Regulates: positively regulates interleukin-6-mediated signaling pathway
